Organism: Homo sapiens
Source: Harmonizome dataset DGIdb Drug Targets 2026
Set type: drug
Association: protein-drug associations by data aggregation and curation
Measurement: association by data aggregation

Genes (25):
- CDH4 (cadherin 4)
- CNTN4 (contactin 4)
- EHF (ETS homologous factor)
- NALCN (sodium leak channel, non-selective)
- EIF2AK4 (eukaryotic translation initiation factor 2 alpha kinase 4)
- MC4R (melanocortin 4 receptor)
- LYN (LYN proto-oncogene, Src family tyrosine kinase)
- HTR7 (5-hydroxytryptamine receptor 7)
- HTR1D (5-hydroxytryptamine receptor 1D)
- HTR1E (5-hydroxytryptamine receptor 1E)
- RGS4 (regulator of G protein signaling 4)
- DRD2 (dopamine receptor D2)
- HTR2C (5-hydroxytryptamine receptor 2C)
- HTR2A (5-hydroxytryptamine receptor 2A)
- CHRNA7 (cholinergic receptor nicotinic alpha 7 subunit)
- DRD4 (dopamine receptor D4)
- HTR1A (5-hydroxytryptamine receptor 1A)
- HRH1 (histamine receptor H1)
- HTR1B (5-hydroxytryptamine receptor 1B)
- DRD3 (dopamine receptor D3)
- SLC6A4 (solute carrier family 6 member 4)
- ADRB1 (adrenoceptor beta 1)
- ADRA1A (adrenoceptor alpha 1A)
- EHMT2 (euchromatic histone lysine methyltransferase 2)
- AR (androgen receptor)

Gene list: ZIPRASIDONE
A piperazine compound having 1,2-benzothiazol-3-yl- and 2-(6-chloro-1,3-dihydro-2-oxindol-5-yl)ethyl substituents attached to the nitrogen atoms. (Chemical Entities of Biological Interest Ontology, CHEBI_10119)
Link: https://dgidb.org/results?searchType=drug&searchTerms=ZIPRASIDONE
